Organism: Homo sapiens
Source: Enrichr library Rare Diseases GeneRIF Gene Lists
Set type: genes associated with a disease
Resource: https://www.ncbi.nlm.nih.gov/gene/about-generif

Genes (78):
- ABCA1 (ATP binding cassette subfamily A member 1)
- ABCB1 (ATP binding cassette subfamily B member 1)
- ABCG5 (ATP binding cassette subfamily G member 5)
- ACE (angiotensin I converting enzyme)
- ADD1 (adducin 1)
- ADIPOQ (adiponectin, C1Q and collagen domain containing)
- ADRA1A (adrenoceptor alpha 1A)
- ADRB1 (adrenoceptor beta 1)
- ADRB2 (adrenoceptor beta 2)
- ADRB3 (adrenoceptor beta 3)
- AGT (angiotensinogen)
- AGTR1 (angiotensin II receptor type 1)
- ALOX5AP (arachidonate 5-lipoxygenase activating protein)
- APOA4 (apolipoprotein A4)
- APOA5 (apolipoprotein A5)
- APOB (apolipoprotein B)
- APOC2 (apolipoprotein C2)
- APOC3 (apolipoprotein C3)
- APOE (apolipoprotein E)
- APOL1 (apolipoprotein L1)
- CAV1 (caveolin 1)
- CAV3 (caveolin 3)
- CCL5 (C-C motif chemokine ligand 5)
- CD93 (CD93 molecule)
- CDKN2A (cyclin dependent kinase inhibitor 2A)
- CDKN2B (cyclin dependent kinase inhibitor 2B)
- CETP (cholesteryl ester transfer protein)
- CFH (complement factor H)
- CHI3L1 (chitinase 3 like 1)
- CHIT1 (chitinase 1)
- CXCL3 (C-X-C motif chemokine ligand 3)
- CXCL8 (C-X-C motif chemokine ligand 8)
- CYP11B2 (cytochrome P450 family 11 subfamily B member 2)
- CYP7A1 (cytochrome P450 family 7 subfamily A member 1)
- F2 (coagulation factor II, thrombin)
- F7 (coagulation factor VII)
- FABP2 (fatty acid binding protein 2)
- GNB3 (G protein subunit beta 3)
- GPIHBP1 (glycosylphosphatidylinositol anchored high density lipoprotein binding protein 1)
- HCHOLA4
- HNRNPUL1 (heterogeneous nuclear ribonucleoprotein U like 1)
- IL4R (interleukin 4 receptor)
- ITGB3 (integrin subunit beta 3)
- LCAT (lecithin-cholesterol acyltransferase)
- LDLR (low density lipoprotein receptor)
- LDLRAP1 (low density lipoprotein receptor adaptor protein 1)
- LIPA (lipase A, lysosomal acid type)
- LIPC (lipase C, hepatic type)
- LIPG (lipase G, endothelial type)
- LPA (lipoprotein(a))
- LPL (lipoprotein lipase)
- LRP1 (LDL receptor related protein 1)
- MIR33A (microRNA 33a)
- MIR33B (microRNA 33b)
- MMP9 (matrix metallopeptidase 9)
- MTHFR (methylenetetrahydrofolate reductase)
- NPPA (natriuretic peptide A)
- OLR1 (oxidized low density lipoprotein receptor 1)
- OR13G1 (olfactory receptor family 13 subfamily G member 1)
- PCSK9 (proprotein convertase subtilisin/kexin type 9)
- PLIN1 (perilipin 1)
- PON1 (paraoxonase 1)
- PON2 (paraoxonase 2)
- POR (cytochrome p450 oxidoreductase)
- PPP1R17 (protein phosphatase 1 regulatory subunit 17)
- RBP4 (retinol binding protein 4)
- SCAP (SREBF chaperone)
- SCARB1 (scavenger receptor class B member 1)
- SCNN1A (sodium channel epithelial 1 subunit alpha)
- SELE (selectin E)
- SKIC3 (SKI3 subunit of superkiller complex)
- SLC10A2 (solute carrier family 10 member 2)
- SLCO1B1 (solute carrier organic anion transporter family member 1B1)
- SORL1 (sortilin related receptor 1)
- SREBF2 (sterol regulatory element binding transcription factor 2)
- STAP1 (signal transducing adaptor family member 1)
- TIMP1 (TIMP metallopeptidase inhibitor 1)
- TNNT1 (troponin T1, slow skeletal type)

Gene set: Hyperlipoproteinemia type 3
